Organism: Mus musculus
Source: miEAA, GO Annotations indirect mature

microRNAs (25):
mmu-miR-136-5p, mmu-miR-290a-5p, mmu-miR-703, mmu-miR-297a-5p, mmu-miR-297c-5p, mmu-miR-10b-5p, mmu-miR-362-3p, mmu-miR-140-5p, mmu-miR-15a-5p, mmu-miR-339-5p, mmu-miR-665-3p, mmu-miR-297b-5p, mmu-miR-466m-3p, mmu-miR-664-3p, mmu-miR-568, mmu-miR-466f-3p, mmu-miR-3089-5p, mmu-miR-329-3p, mmu-miR-466o-3p, mmu-miR-1195, mmu-miR-10a-5p, mmu-miR-466i-3p, mmu-miR-292a-5p, mmu-miR-804, mmu-miR-324-3p

microRNA set: transepithelial chloride transport (GO:0030321)
